Organism: Homo sapiens
Source: Enrichr library Virus-Host PPI P-HIPSTer 2020
Set type: human proteins that interact, or are predicted to interact, with a virus or viral protein
Resource: http://phipster.org/

Genes (14):
APP, ATM, GRB2, RRM2, RRM2B, SFN, SRC, STAT1, STAT3, YWHAE, YWHAG, YWHAH, YWHAQ, YWHAZ

Gene set: Human alphaherpesvirus 1 ribonucleotide reductase subunit 2 (gene: UL40)
